Gene set: Phenol
Species: Homo sapiens
Database: Harmonizome dataset HMDB Metabolites of Enzymes
Description: An organic hydroxy compound that consists of benzene bearing a single hydroxy substituent. The parent of the class of phenols. (Chemical Entities of Biological Interest Ontology, CHEBI_15882)
Link: http://www.hmdb.ca/metabolites/HMDB00228
Set type: metabolite
Association: protein-metabolite associations by manual literature curation
Measurement: association by literature curation

Genes (10):
PON2, PON1, G6PD, PGD, SULT1A3, PGLS, SULT1A2, SULT1A1, SLC13A4, PON3
